Organism: Bos taurus
Source: Gene Ontology annotations
Aspect: biological process
Evidence codes: IEA electronic annotation

Genes annotated directly (2):
- SLC11A1 (solute carrier family 11 member 1): involved in, IEA
- SLC39A8 (solute carrier family 39 member 8): involved in, IEA

GO term: cellular detoxification of cadmium ion
Any process that reduces or removes the toxicity of cadmium cations in a cell. These include transport of cadmium cations away from sensitive areas and to compartments or complexes whose purpose is sequestration.
Identifier: GO:0098849
Parent terms: is a detoxification of cadmium ion; is a cellular detoxification of metal ion; part of cellular response to cadmium ion
